# abnormal bitter taste sensitivity

Organism: Mus musculus
Source: Mouse Genome Informatics, Mammalian Phenotype annotations of single-gene genotypes

changes in the ability to perceive a particular flavor or suggestion of something bitter by the chemoreceptors of the gustatory system

Genes whose perturbation gives this phenotype (9):
- Plcb2 (phospholipase C, beta 2): Plcb2<tm1Dwu>/Plcb2<tm1Dwu> PMID:12581520
- Rgs21 (regulator of G-protein signalling 21): Rgs21<tm1.2Dski>/Rgs21<tm1.2Dski> PMID:29701767
- Calhm3 (calcium homeostasis modulator 3): Calhm3<em1Jkf>/Calhm3<em1Jkf> PMID:29681531
- Gnat3 (G protein subunit alpha transducin 3): Gnat3<tm1Rfm>/Gnat3<tm1Rfm> PMID:8657284
- Slc6a1 (solute carrier family 6 (neurotransmitter transporter, GABA), member 1): Slc6a1<tm1Mlit>/Slc6a1<tm1Mlit> PMID:16683252; Slc6a1<tm1Mlit>/Slc6a1<+> PMID:16683252
- Soa (sucrose octaacetate aversion): Soa<a>/Soa<a> PMID:7274665; Soa<a>/Soa<c> PMID:9402622; Soa<c>/Soa<c> PMID:9402622; 1 more
- Pou2f3 (POU domain, class 2, transcription factor 3): Pou2f3<tm1Abek>/Pou2f3<tm1Abek> PMID:21572433
- Tas2r105 (taste receptor, type 2, member 105): Tas2r105<tm2Csz>/Tas2r105<tm2Csz> PMID:15759003
- Trpm5 (transient receptor potential cation channel, subfamily M, member 5): Trpm5<tm1Csz>/Trpm5<tm1Csz> PMID:12581520; Trpm5<tm1Sdmk>/Trpm5<tm1Sdmk> PMID:16355226

Identifier: MP:0004210
Parent terms: is a abnormal taste sensitivity
